C-C chemokine binding
Bos taurus, Gene Ontology annotations

Binding to a C-C chemokine; C-C chemokines do not have an amino acid between the first two cysteines of the characteristic four-cysteine motif.

Identifier: GO:0019957
Parent terms: is a chemokine binding
Child terms with annotated genes: chemokine (C-C motif) ligand 7 binding (1); chemokine (C-C motif) ligand 19 binding (1); chemokine (C-C motif) ligand 21 binding (1); chemokine (C-C motif) ligand 5 binding (2)
Aspect: molecular function
Evidence codes: IBA biological aspect of ancestor; IEA electronic annotation

Genes annotated directly (5):
- ZFP36 (ZFP36 ring finger protein): enables, IEA
- CCR3 (C-C motif chemokine receptor 3): enables, IBA; IEA
- CCR5 (C-C motif chemokine receptor 5): enables, IEA
- ACKR5 (atypical chemokine receptor 5): enables, IEA
- CXCR4 (C-X-C motif chemokine receptor 4): enables, IEA; IBA

Genes annotated directly: enables, IBA (10):
- ACKR2 (atypical chemokine receptor 2)
- ACKR4 (atypical chemokine receptor 4)
- CCR6 (C-C motif chemokine receptor 6)
- CCR8 (C-C motif chemokine receptor 8)
- CCRL2 (C-C motif chemokine receptor like 2)
- CX3CR1 (C-X3-C motif chemokine receptor 1)
- CXCR1 (chemokine (C-X-C motif) receptor 1)
- CXCR3 (C-X-C motif chemokine receptor 3)
- CXCR5 (C-X-C motif chemokine receptor 5)
- XCR1 (X-C motif chemokine receptor 1)

Further genes annotated to more specific terms (2):
- CCR7 (C-C motif chemokine receptor 7)
- LOC529196 (C-C chemokine receptor type 1-like)
